Macropsychanthus wilsonii: curated Gene Ontology annotations
Source: UniProt-GOA
Evidence codes: IDA direct assay

D-glucose binding (molecular function, GO:0005536)
- P86624 (Lectin alpha chain): enables, IDA PMID:21694673

D-mannose binding (molecular function, GO:0005537)
- P86624: enables, IDA PMID:21694673

calcium ion binding (molecular function, GO:0005509)
- P86624: enables, IDA PMID:21924319

manganese ion binding (molecular function, GO:0030145)
- P86624: enables, IDA PMID:21924319
